HEY2 (hes related family bHLH transcription factor with YRPW motif 2)
Homo sapiens, ChEA3, ARCHS4 co-expression library

Content: the 300 genes whose expression follows the factor's most closely across public RNA-seq samples

Co-expressed genes (300):
HIGD1B, PLXDC1, ABCD1P5, EDNRA, FGF6, CBX3P9, CCDC3, PRKACG, SUDS3, RBPMS2, TBX18, TERF1, L1TD1, CRIPTO, RRM2P2, SEMA5A, HES1, RPL38, FOXS1, GPER1, POLR3G, CNMD, SEMA6A, PTEN, SLC16A1,
DHH, PHC1, ZFP42, PTENP1, HELLS, FOXD3, GJC1, MOS, OR10J3, CRIPTO3, TCF7L1, USP44, DPPA2, HEY1, MYL3, MSH2, MAD2L1, NODAL, OR5D17P, TJP1, NANOG, MT-ATP8, ATP1A2, UGP2, RASL12,
IL22RA2, QKI, HHLA1, FTH1P23, PRKG1, RPL6P27, ATP5MC1P3, NKX2-5, UTF1, RFC3, ABHD12B, FGF21, FTH1P10, FANCD2, SALL3, NMRK2, SEPHS1, NASP, NR6A1, HSPB7, VRTN, HMGA1P3, DPPA4, PTCHD3, PRDM14,
CECR2, AASS, NLGN4X, PMS2, RGS5, KCNJ8, CASP12, COX5AP2, CKMT2, ARHGAP42, HSPE1, SMYD1, SALL4, SOX2, PAICS, DNMT3B, LHFPL6, LDHB, LDB3, ZIC2, PTPRG, PSAT1, KDR, PCDH18, TNN,
SALL1, ADAMTS19, SMO, SLC7A3, MAGEA11, ZNF532, MAGEB3, ACTN2, H2AX, SALL2, CSRP2, CBX3P4, CKS2, ZNF736P1Y, TFPI, PLN, MYH7, CACHD1, MYOM1, FOXC1, CGNL1, PSIP1, SLC25A4, C13orf42, JUN,
TNNC1, CSRP3, FZD7, H2AZ1, HSP90AA1, PHGDH, CYP2S1, GPC4, HMGB1, SMC3, WNT3A, KRT8P28, NKX1-2, PEX12P1, HEYL, FAM32A, TRIM71, BMP7, LRRN1, MYOZ2, UNC45B, NPM1, GUCY1A2, HCLS1, AKR1B1P2,
VASH2, B2M, RBM24, FABP3, MYBPC3, GML, PRKAG3, CD53, IDH1, LDB2, MORF4L1, ID4, NAP1L1, HDAC1P1, ID3, ANKRD18CP, TNNI3, COL4A1, MUSTN1, PLPP7, FANCB, HMGA1P8, NOTCH3, PDLIM3, LCP1,
ARPC1B, SMPX, SEPTIN7, GMNN, ABCC12, HMGB3, MBNL1, RPL6P30, TGOLN2, PTCH1, RERGL, SKA3, TAS2R2, LAPTM5, ANOS1, MYOM2, RPL39L, GINS2, ZSCAN10, TEAD2, FILIP1, MVP, FGF4, POPDC2, SRL,
MSH4, OR7E149P, RPL6P29, AIF1L, POM121L2, SOX17, CASQ2, PTK2B, LARP7, FBXL7, LMOD2, RPRM, SH3BGR, MEGF10, DTX1, ADPRHL1, MPDZ, SINHCAF, SPRED1, SPRY4, DOCK2, PRICKLE1, APEX1, HDAC2, ENAH,
LOC102724560, LAPTM4B, ADSL, MTA3, AK4, DNAJB4, CNTF, ANXA11, TECRL, ELF4, KLHL23, RAD51, DNMT3A, SUMO1, SERPINA9, PARVG, E2F5, EPO, PSD4, BAMBI, TTK, UNC13D, PFKFB1, KRT18P3, DOCK8,
EFNB2, HAND1, ACVR2B, DLL4, MFAP2, RAMP2, LRIG1, TBX20, DYNC2I1, MB, NFIA, GNA14, FHOD3, CRYGEP, GAB1, LGALS9, CKS1B, TNXA, APCDD1, JPH1, ZNF732, PLCL1, SEPTIN2, HSPA1A, CTNNA3,
GEMIN8P2, WIPF1, ARPC4, ARHGAP30, APLNR, EXO1, RAC2, LRP6, NAE1, GLIPR1, TLN1, MIS18A, PRKAA2, IKZF1, TRIM54, BEND3, TCL1B, HSPB8, BUB1, ARHGDIB, SQOR, HLA-E, ATP1B2, PTPN6, RUVBL1
